zinc:proton antiporter activity
Bos taurus, Gene Ontology annotations

Enables the transfer of zinc from one side of a membrane to the other according to the reaction: H+(out) + Zn2+(in) = H+(in) + Zn2+(out).

Identifier: GO:0140826
Parent terms: is a zinc ion transmembrane transporter activity; is a metal cation:proton antiporter activity
Aspect: molecular function
Evidence codes: IEA electronic annotation; ISS sequence or structural similarity

Genes annotated directly (6):
- SLC11A1 (solute carrier family 11 member 1): enables, ISS
- SLC30A4 (solute carrier family 30 member 4): enables, ISS
- SLC30A1 (solute carrier family 30 member 1): enables, IEA
- SLC30A2 (solute carrier family 30 member 2): enables, IEA
- SLC30A8 (solute carrier family 30 member 8): enables, IEA
- SLC30A3 (solute carrier family 30 member 3): enables, ISS
